Organism: Homo sapiens
Source: Rat Genome Database disease ontology annotations
Evidence codes: IAGP association of genotype and phenotype

Genes annotated directly (1):
- PLN (phospholamban): IAGP from OMIM

Disease: hypertrophic cardiomyopathy 18
A familial hypertrophic cardiomyopathy that has material basis in heterozygous mutation in the gene encoding phospholamban (PLN) on chromosome 6q22.1.
Identifier: DOID:0110324
Synonyms: cardiomyopathy familial hypertrophic 18; CMH18
Parent terms: is a familial hypertrophic cardiomyopathy
